Gene set: H3K36me3 Colon Smooth Muscle
Species: Homo sapiens
Database: Enrichr library Epigenomics Roadmap HM ChIP-seq
Set type: genes marked by a histone modification in a cell type, from ChIP-seq
Resource: http://www.roadmapepigenomics.org/

Genes (187):
PPM1D, MANF, UBC, MIR20A, ENDOU, PRPH2, GNG3, SHBG, UBL3, HOXB6, SNORD33, GNRH1, LRRC37A3, SCRG1, HPGD, BCL2L1, PEX11B, MIR452, MIR140, MIR26A2, SIPA1L1, TMEM81, MED15, MATN1, RPL9,
NRON, GNPTG, MIR186, MIR671, SNORD34, USP20, POLR2M, UBAP1L, PDX1, NONO, DDAH2, ZNF606, ANP32A, TBX4, SP2, RAMP1, SLC25A4, RAD1, TRPV1, PSENEN, STAT3, MIR106B, MIR30C1, MIR93, PHLPP2,
MIR19A, CXCR6, AP4E1, RPL29, RAPGEFL1, PURB, ITPRIP, HECTD3, IRF9, DPYSL4, HOXB3, PBXIP1, MIR196B, AGER, JTB, BTN2A3P, SNX16, EXOSC4, MIR302D, LIAS, LIN7C, IGF2BP1, PER1, MBTD1, OR10AD1,
PCGF1, EFCAB6, PPP1R16A, SYCE1L, PIK3C2B, CUEDC1, SLC23A3, NFYC, LRRC37B, MIR302A, TSPAN18, MIR19B1, OGG1, GNB3, CCDC93, RPL13A, MIR455, PMS1, MON1B, RPS15A, MIR18A, ZNF394, ACACB, ANP32CP, PTPRCAP,
TAC4, PLA2G4B, DRAP1, KDM6B, UTP14C, MIR17, SLC35E1, CCL27, ZCWPW2, ALDH1A2, RPL8, PPP1R12A, ARF1, SF3B4, GRAMD4, MIR92A1, ISG20L2, BTN2A2, CCDC137, JMJD7-PLA2G4B, EVX1, MIR190A, RHOB, MIR302B, SNORD32A,
RSF1, MIR25, SF3B1, POMGNT1, ATF6B, LRRC37A2, MIR328, C1RL, MIRLET7A3, ASB7, KDM5A, CASS4, ZGLP1, MIR33A, MIR365B, UROD, PRDM13, PNLDC1, MIR26B, EHMT1, DQX1, MIR326, CDC27, HOXA5, RGP1,
NLRC5, LRRC37A, MGAT5, SNHG9, IFNK, CNTRL, OSR2, EGR3, FIBIN, SLC12A6, HEXIM2, CLDN22, ORMDL1, ABCB6, ZNF609, TTLL3, MIR367, PITPNM2, SNORA64, KCNK7, TET3, MIR302C, B4GALT2, PTPN6, MYO5A,
SIRT7, UTP14A, KLF10, USP21, SCN7A, RSL24D1, CAPN10, MIR22, MIR29A, LRP5, HOXD4, BTN2A1
